# laryngeal carcinoma

Organism: Mus musculus
Source: miEAA, MNDR mature

microRNAs (2):
- mmu-miR-206-3p
- mmu-miR-203-3p
